microRNA set: ELF3
Species: Homo sapiens
Database: miEAA, miRTarBase mature

microRNAs (19):
hsa-miR-1224-5p, hsa-miR-124-3p, hsa-miR-1304-5p, hsa-miR-3150b-3p, hsa-miR-3612, hsa-miR-3915, hsa-miR-4428, hsa-miR-4689, hsa-miR-4695-5p, hsa-miR-4784, hsa-miR-488-5p, hsa-miR-577, hsa-miR-593-5p, hsa-miR-629-5p, hsa-miR-650, hsa-miR-6839-3p, hsa-miR-6858-5p, hsa-miR-6888-5p, hsa-miR-9-5p
